APOH
Homo sapiens, Harmonizome dataset Pathway Commons Protein-Protein Interactions

apolipoprotein H (beta-2-glycoprotein I). Apolipoprotein H has been implicated in a variety of physiologic pathways including lipoprotein metabolism, coagulation, and the production of antiphospholipid autoantibodies. APOH may be a required cofactor for anionic phospholipid binding by the antiphospholipid autoantibodies found in sera of many patients with lupus and primary antiphospholipid syndrome, but it does not seem to be required for the reactivity of antiphospholipid autoantibodies associated with infections. [provided by RefSeq, Jul 2008] (NCBI Entrez Gene Database, 350)

Link: http://www.ncbi.nlm.nih.gov/gene/350
Set type: interacting protein
Association: protein-protein associations from low-throughput or high-throughput protein-protein interaction data
Measurement: association by data aggregation

Genes (20):
ATP4A, HNF1A, PLG, CLEC4G, LRP8, LRP2, LDLR, ONECUT1, LPA, HNF4A, CDC42, ANXA2, F12, RBBP6, TP53, F10, UBC, GRB2, AKT1, GEM
